monoatomic anion transport
Candida albicans SC5314, Gene Ontology annotations

The directed movement of a monoatomic anion, into, out of or within a cell, or between cells, by means of some agent such as a transporter or pore. Monatomic anions (also called simple anions) are negatively charged ions consisting of exactly one atom.

Identifier: GO:0006820
Parent terms: is a monoatomic ion transport
Child terms with annotated genes: chloride transport (5); monoatomic anion transmembrane transport (3)
Aspect: biological process
Evidence codes: IEA electronic annotation; ISS sequence or structural similarity

Genes annotated directly (16):
- CAALFM_C602650CA (uncharacterized protein): acts upstream of or within, ISS PMID:19055746
- DAL52 (Dal52p): acts upstream of or within, ISS PMID:19055746
- DAL9 (Dal9p): acts upstream of or within, ISS PMID:19055746
- DAL7 (Dal7p): acts upstream of or within, ISS PMID:19055746
- DAL8 (Dal8p): acts upstream of or within, ISS PMID:19055746
- CAALFM_C704160WA (uncharacterized protein): acts upstream of or within, ISS PMID:19055746
- CAALFM_CR01220WA (uncharacterized protein): acts upstream of or within, ISS PMID:19055746
- SEO1 (putative permease): acts upstream of or within, ISS PMID:19055746
- CAALFM_C406370CA (uncharacterized protein): acts upstream of or within, IEA
- CAALFM_C702000CA (uncharacterized protein): acts upstream of or within, ISS PMID:19055746
- TNA1 (Tna1p): acts upstream of or within, ISS PMID:19055746
- CAALFM_C404230WA (uncharacterized protein): acts upstream of or within, ISS PMID:19055746
- CAALFM_CR06790CA (uncharacterized protein): acts upstream of or within, ISS PMID:19055746
- CAALFM_CR10770WA (uncharacterized protein): acts upstream of or within, ISS PMID:19055746
- CAALFM_C701990CA (uncharacterized protein): acts upstream of or within, ISS PMID:19055746
- DAL5 (allantoate permease): acts upstream of or within, ISS PMID:19055746

Further genes annotated to more specific terms (7):
- GEF2 (Gef2p)
- POR1 (porin)
- CAALFM_C304360WA (uncharacterized protein)
- SUL2 (sulfate permease)
- TRK1 (Trk1p)
- CAALFM_C604370WA (uncharacterized protein)
- CAALFM_C700270WA (fluoride transporter)
